PCP4L1 (Homo sapiens): relations recorded in curated interaction databases

PCP4L1 interacts with CFTR (IntAct) [PMID 35156780]; H1-2 (IntAct/BioGRID) [PMID 30021884]; IQCB1 (IntAct/BioGRID) [PMID 21565611].